EST64454
Homo sapiens, Probes & Drugs

Targets (6):
- CYP2D6 (cytochrome P450 family 2 subfamily D member 6 (gene/pseudogene)): biochemical pActivity 4.0
- CYP2C19 (cytochrome P450 family 2 subfamily C member 19): biochemical pActivity 4.0
- CYP1A2 (cytochrome P450 family 1 subfamily A member 2): biochemical pActivity 4.0
- CYP3A4 (cytochrome P450 family 3 subfamily A member 4): biochemical pActivity 4.0
- CYP2C9 (cytochrome P450 family 2 subfamily C member 9): biochemical pActivity 4.0
- SIGMAR1 (sigma receptor chaperone 1): antagonist; biochemical pActivity 7.66
